H19 (Homo sapiens): relations recorded in curated interaction databases

H19 interacts with AGO2 (BioGRID) [PMID 19167051]; APEX1 (BioGRID) [PMID 28986522]; YAP1 (BioGRID) [PMID 31619268].